Organism: Homo sapiens
Source: Harmonizome dataset HMDB Metabolites of Enzymes
Set type: metabolite
Association: protein-metabolite associations by manual literature curation
Measurement: association by literature curation

Genes (34):
- APOA1 (apolipoprotein A1)
- APOA4 (apolipoprotein A4)
- APOA5 (apolipoprotein A5)
- APOB (apolipoprotein B)
- APOC3 (apolipoprotein C3)
- APOE (apolipoprotein E)
- CD36 (CD36 molecule (CD36 blood group))
- CEL (carboxyl ester lipase)
- CES1 (carboxylesterase 1)
- CETP (cholesteryl ester transfer protein)
- CPT1A (carnitine palmitoyltransferase 1A)
- CPT1B (carnitine palmitoyltransferase 1B)
- CPT2 (carnitine palmitoyltransferase 2)
- DGAT1 (diacylglycerol O-acyltransferase 1)
- DGAT2 (diacylglycerol O-acyltransferase 2)
- LIPA (lipase A, lysosomal acid type)
- LIPC (lipase C, hepatic type)
- LIPE (lipase E, hormone sensitive type)
- LIPF (lipase F, gastric type)
- LIPG (lipase G, endothelial type)
- LPL (lipoprotein lipase)
- MGLL (monoglyceride lipase)
- MOGAT1 (monoacylglycerol O-acyltransferase 1)
- MOGAT2 (monoacylglycerol O-acyltransferase 2)
- MOGAT3 (monoacylglycerol O-acyltransferase 3)
- MTTP (microsomal triglyceride transfer protein)
- P4HB (prolyl 4-hydroxylase subunit beta)
- PLB1 (phospholipase B1)
- PNLIP (pancreatic lipase)
- PNLIPRP1 (pancreatic lipase related protein 1)
- PNLIPRP2 (pancreatic lipase related protein 2 (gene/pseudogene))
- PNPLA3 (patatin like domain 3, 1-acylglycerol-3-phosphate O-acyltransferase)
- PNPLA4 (patatin like domain 4, phospholipase and triacylglycerol lipase)
- SLC27A1 (solute carrier family 27 member 1)

Set: TG(22:4(7Z,10Z,13Z,16Z)/22:5(4Z,7Z,10Z,13Z,16Z)/22:4(7Z,10Z,13Z,16Z))
Link: http://www.hmdb.ca/metabolites/HMDB54838
